# exonuclease activity (GO:0004527)

Organism: Mus musculus
Source: miEAA, GO Annotations indirect mature

microRNAs (31):
mmu-miR-10a-5p, mmu-miR-10b-5p, mmu-miR-1195, mmu-miR-1199-5p, mmu-miR-139-5p, mmu-miR-155-5p, mmu-miR-223-3p, mmu-miR-298-5p, mmu-miR-3082-5p, mmu-miR-3089-5p, mmu-miR-3109-3p, mmu-miR-339-5p, mmu-miR-452-3p, mmu-miR-466d-5p, mmu-miR-466h-5p, mmu-miR-466i-5p, mmu-miR-466j, mmu-miR-466k, mmu-miR-466l-5p, mmu-miR-466m-5p, mmu-miR-466n-5p, mmu-miR-5101, mmu-miR-5104, mmu-miR-665-3p, mmu-miR-669m-5p,
mmu-miR-706, mmu-miR-709, mmu-miR-759, mmu-miR-804, mmu-miR-871-5p, mmu-miR-876-5p
